chemical compound accumulation: decreased (pyrimidine ribonucleotide)
Saccharomyces cerevisiae S288C, Saccharomyces Genome Database phenotype annotations

Parent terms: is a chemical compound accumulation: decreased

Genes whose perturbation gives this phenotype (2):
- PRS1 (ribose phosphate diphosphokinase subunit PRS1): null, classical genetics PMID:9829955
- PRS3 (ribose phosphate diphosphokinase subunit PRS3): null, classical genetics PMID:9829955
